GO term: autophagosome
Species: Bos taurus
Database: Gene Ontology annotations
Description: A double-membrane-bounded compartment that engulfs endogenous cellular material as well as invading microorganisms to target them to the lytic vacuole/lysosome for degradation as part of macroautophagy.
Identifier: GO:0005776
Synonyms: autophagic vacuole
Parent terms: is a vacuole
Child terms with annotated genes: autophagosome membrane (43); autophagosome lumen (1); amphisome (7)
Aspect: cellular component
Evidence codes: IBA biological aspect of ancestor; IEA electronic annotation; ISS sequence or structural similarity

Genes annotated directly (7):
- IRGQ (immunity related GTPase Q): is active in, IEA
- NBR1 (NBR1 autophagy cargo receptor): colocalizes with, IEA | located in, IEA
- GABARAPL2 (GABA type A receptor associated protein like 2): located in, IEA; ISS
- CALCOCO2 (calcium binding and coiled-coil domain 2): is active in, IBA | located in, ISS
- STING1 (stimulator of interferon response cGAMP interactor 1): located in, IEA | is active in, IBA
- ATG9A (autophagy related 9A): located in, IEA | is active in, IBA
- TRIM32 (tripartite motif containing 32): is active in, IEA

Genes annotated directly: located in, IEA (44):
- A0A3Q1NGZ9
- A0AAA9T8B8
- A0AAA9TZG1
- A0ABI0NTC0
- AMBRA1 (autophagy and beclin 1 regulator 1)
- ATG4B (autophagy related 4B cysteine peptidase)
- BECN1 (beclin 1)
- CLN3 (CLN3 lysosomal/endosomal transmembrane protein, battenin)
- F1MUL1
- FTH1 (ferritin heavy chain 1)
- FTL (ferritin light chain)
- FYCO1 (FYVE and coiled-coil domain autophagy adaptor 1)
- GABARAPL1 (GABA type A receptor associated protein like 1)
- HTT (huntingtin)
- LOC101904627 (transmembrane protein 230-like)
- MAP1LC3C (microtubule associated protein 1 light chain 3 gamma)
- MAPK15 (mitogen-activated protein kinase 15)
- MEFV (MEFV innate immunity regulator, pyrin)
- OPTN (optineurin)
- OSBPL7 (oxysterol binding protein like 7)
- PIK3R4 (phosphoinositide-3-kinase regulatory subunit 4)
- PIP4K2A (phosphatidylinositol-5-phosphate 4-kinase type 2 alpha)
- PIP4K2B (phosphatidylinositol-5-phosphate 4-kinase type 2 beta)
- PIP4K2C (phosphatidylinositol-5-phosphate 4-kinase type 2 gamma)
- RAB12 (RAB12, member RAS oncogene family)
- RAB23 (RAB23, member RAS oncogene family)
- RAB24 (RAB24, member RAS oncogene family)
- SQSTM1 (sequestosome 1)
- TAX1BP1 (Tax1 binding protein 1)
- TBC1D17 (TBC1 domain family member 17)
- TBC1D5 (TBC1 domain family member 5)
- TICAM1 (TIR domain containing adaptor molecule 1)
- TMEM230 (transmembrane protein 230)
- TRIM21 (tripartite motif containing 21)
- UBQLN4 (ubiquilin 4)
- ULK1 (unc-51 like autophagy activating kinase 1)
- UVRAG (UV radiation resistance associated)
- VPS11 (VPS11 core subunit of CORVET and HOPS complexes)
- VPS16 (VPS16 core subunit of CORVET and HOPS complexes)
- VPS33A (VPS33A core subunit of CORVET and HOPS complexes)
- VTI1A (vesicle transport through interaction with t-SNAREs 1A)
- WASHC1 (WASH complex subunit 1)
- WDFY3 (WD repeat and FYVE domain containing 3)
- WIPI2 (WD repeat domain, phosphoinositide interacting 2)

Genes annotated directly: is active in, IBA | located in, IEA (7):
- UBQLN1 (ubiquilin 1)
- TP53INP1 (tumor protein p53 inducible nuclear protein 1)
- ATG9B (autophagy related 9B)
- TBC1D25 (TBC1 domain family member 25)
- TP53INP2 (tumor protein p53 inducible nuclear protein 2)
- RUFY4 (RUN and FYVE domain containing 4)
- ATG14 (autophagy related 14)

Genes annotated directly: is active in, IBA (4):
ATG13, ATG5, TBC1D14, ULK3

Genes annotated directly: located in, ISS; IEA (5):
- MAP1LC3A (microtubule associated protein 1 light chain 3 alpha)
- MAP1LC3B (microtubule associated protein 1 light chain 3 beta)
- GABARAP (GABA type A receptor-associated protein)
- SNAP29 (synaptosome associated protein 29)
- STX17 (syntaxin 17)

Further genes annotated to more specific terms (30):
- ATG12 (autophagy related 12)
- CHMP6 (charged multivesicular body protein 6)
- CHMP1B (charged multivesicular body protein 1B)
- ATP6AP2 (ATPase H+ transporting accessory protein 2)
- TM9SF1 (transmembrane 9 superfamily member 1)
- RUBCNL (rubicon like autophagy enhancer)
- RAB7A (RAB7A, member RAS oncogene family)
- CHMP5 (charged multivesicular body protein 5)
- LRRK2 (leucine rich repeat kinase 2)
- LAMP2 (lysosomal associated membrane protein 2)
- VMP1 (vacuole membrane protein 1)
- PRKD1 (protein kinase D1)
- RAB30 (RAB30, member RAS oncogene family)
- CHMP3 (charged multivesicular body protein 3)
- F1MHU6
- ATG16L1 (autophagy related 16 like 1)
- SH3GLB1 (SH3 domain containing GRB2 like, endophilin B1)
- ATP13A2 (ATPase cation transporting 13A2)
- DAPK2 (death associated protein kinase 2)
- YKT6 (YKT6 v-SNARE homolog)
- CHMP4A (charged multivesicular body protein 4A)
- JMY (junction mediating and regulatory protein, p53 cofactor)
- RAB39B (RAB39B, member RAS oncogene family)
- TECPR1 (tectonin beta-propeller repeat containing 1)
- RAB2A (RAB2A, member RAS oncogene family)
- RB1CC1 (RB1 inducible coiled-coil 1)
- CHMP4C (charged multivesicular body protein 4C)
- TMEM150B (transmembrane protein 150B)
- WDR81 (WD repeat domain 81)
- LAMP1 (lysosomal associated membrane protein 1)
